Gazella bennettii: curated Gene Ontology annotations
Source: UniProt-GOA
Evidence codes: ISS sequence or structural similarity

respiratory chain complex IV assembly (biological process, GO:0008535)
- MT-CO3 (Cytochrome c oxidase subunit 3): involved in, ISS

cytochrome-c oxidase activity (molecular function, GO:0004129)
- MT-CO3: enables, ISS

mitochondrial inner membrane (cellular component, GO:0005743)
- MT-CO3: located in, ISS

respiratory chain complex IV (cellular component, GO:0045277)
- MT-CO3: part of, ISS
